Organism: Homo sapiens
Source: miEAA, NPInter precursor

microRNAs (1):
hsa-mir-24-1

microRNA set: RN7SL151P
